Organism: Homo sapiens
Source: Human Phenotype Ontology gene annotations

Genes with this phenotype in their diseases (1):
- OTX2 (orthodenticle homeobox 2): syndromic microphthalmia type 5 (OMIM:610125, 1/1)

Phenotype: Diminished prolactin response to thyrotrophin-releasing hormone stimulation
The increase in prolactin concentration (PRL) following stimulation with thyrotropin (thyrdoid releasing hormone) as compared to baseline PRL concentration is below the lower limit of normal.
Identifier: HP:6000241
Parent terms: is a Abnormal TSH response to thyrotrophin-releasing hormone stimulation test
